Disease: Infantile fibrosarcoma
Species: Homo sapiens
Database: DisGeNET, all sources
UMLS: C0334459
Class: Neoplastic Process

Score 0.1 to 0.3 (2):
- ETV6 (ETS variant transcription factor 6)
- NTRK3 (neurotrophic receptor tyrosine kinase 3)

Score below 0.1, mostly text-mined (15):
NTRK1 TPM3 CD6 PTHLH BCL6 BRAF COL1A1 MKI67 PDGFB S100A1 S100B SMARCA1 TFE3 EML4 MIB1
